Organism: Homo sapiens
Source: DISEASES (Jensen lab), experiments channel; confidence from 1 to 5

Genes annotated directly (1):
- NRG1 (neuregulin 1): confidence 1, TIGA

Term: papillary thyroid carcinoma
A differentiated thyroid gland carcinoma that is characterized by the small mushroom shape of the tumor which has a stem attached to the epithelial layer and arises from the follicular cells of the thyroid gland.
Identifier: DOID:3969
Synonyms: familial nonmedullary thyroid cancer; nonmedullary thyroid carcinoma; NONMEDULLARY THYROID CARCINOMA, PAPILLARY; PACT; papillary carcinoma of the thyroid gland; papillary carcinoma of thyroid
Parent terms: is a differentiated high-grade thyroid carcinoma; is a papillary adenocarcinoma
